Gene list: neurilemmoma
Species: Homo sapiens
Database: Harmonizome dataset DISEASES Text-mining Gene-Disease Association Evidence Scores
Set type: disease
Association: gene-disease associations from automated text-mining of biomedical literature
Measurement: association by text-mining

Genes (188):
NF2, NF1, SMARCB1, CD34, ENO2, B3GAT1, GFAP, CLDN1, CLDN7, NCMAP, PRKAR1A, CRLF1, SMUG1, PEX5L, FKBP4, MLANA, MIB1, SLC2A1, NGFR, RIMS3, CNTF, NGF, ASMTL, ANO1, NFIC,
SOX10, NFIX, TP53, PCNA, BICRA, ADGRL4, KRT84, MBP, POU3F1, CRYBB2, KRT83, ERBB3, KIT, COQ6, AKT1, NCOA1, NHERF1, CST7, CALD1, FOLH1B, SLC26A11, SLC4A9, NAB2, CD68, ERBB2,
RAC3, FN1, RAC1, MB, CALB2, FNTA, KCNQ4, PDE8A, MITF, ARMC10, TLE1, CDC42, AQP6, SYP, PAK1, PDGFRA, NFATC4, RICTOR, RAD54B, EZR, NOTCH1, MYH8, NES, CTSC, DSP,
ZHX2, MSH4, MOCS2, EGFR, PDPN, PDGFRB, GDNF, NRG2, HBA1, NRG1, PRKACA, NCAM1, HBA2, PAK2, TYR, PRNT, PRKACB, IGKV1D-42, TAP1, TNK2, CERT1, F8, PDE9A, FGF2, PKN1,
NID1, MTOR, TGFB1, TRPV4, TP73, ERBB4, RASA1, CCND1, BCAN, CAPN1, S100P, OLIG2, CD53, BIN2, BMP4, FBXO42, PROS1, SCGB2A1, SOX6, ARTN, ARHGEF7, OLIG1, PAX7, ABCA2, SST,
SEMA3F, PTEN, PGR, NEU2, CD44, SLC26A6, BMP2, PTPRC, CDKN2A, SPTAN1, PDE10A, DAPK1, NCAN, CCNH, ATF1, KRT3, WDFY2, DNTT, AKR7A2, EPOR, CHGA, GNAQ, PMEL, LYZ, CD274,
COCH, SSTR3, AQP2, E2F5, LATS1, MDM4, NRTN, RPIA, COL4A4, FGA, SLC12A1, GSTM3, SSTR1, RHOB, SETD1A, ALAD, OR10K1, NMT1, SIK1, MDM2, SULT1A1, PRRC2A, IFT122, CD79B, VHL,
PDE4D, AQP3, WT1, NPPC, AQP4, EDN3, ERCC4, ANXA5, PER3, CCNA2, ERCC5, CHEK2, FLCN
